Organism: Saccharomyces cerevisiae S288C
Source: Gene Ontology annotations
Aspect: biological process
Evidence codes: IDA direct assay; IGI genetic interaction; IMP mutant phenotype

Genes annotated directly (12):
- AXL1 (Axl1p): involved in, IMP PMID:9744878
- BUD3 (Bud3p): involved in, IMP PMID:9744878
- FIG1 (Fig1p): involved in, IMP PMID:9456310
- FIG2 (Fig2p): involved in, IMP PMID:12455698; IMP PMID:9456310
- FUS1 (Fus1p): involved in, IGI with FUS2 PMID:3302672; IMP PMID:3302672; IMP PMID:3313002
- FUS2 (Fus2p): involved in, IGI with FUS1 PMID:3302672; IMP PMID:3302672; IMP PMID:7559752
- KEL1 (Kel1p): involved in, IMP PMID:9786949
- LRG1 (GTPase-activating protein LRG1): involved in, IGI with FUS1 PMID:15514049; IGI with RVS161 PMID:15514049; IGI with SPA2 PMID:15514049; IGI with FUS2 PMID:15514049; 1 more
- PRM1 (pheromone-regulated protein PRM1): involved in, IMP PMID:11062271; IMP PMID:15590839
- RSR1 (Ras family GTPase RSR1): involved in, IMP PMID:9744878
- STE2 (alpha-factor pheromone receptor STE2): involved in, IDA PMID:17369365; IMP PMID:17369365
- STE3 (Ste3p): involved in, IDA PMID:17369365; IMP PMID:17369365

GO term: cytogamy
A reproductive process in a single-celled organism in which the cytoplasm of two mating cells fuse, resulting in the formation of a single cell containing the combined cellular contents.
Identifier: GO:0000755
Parent terms: is a reproductive process in single-celled organism; is a cell-cell fusion; part of conjugation with cellular fusion
